amide biosynthetic process (GO:0043604)
Caenorhabditis elegans, WormEnrichr library Coexpression Predicted GO Biological Process 2018

Set type: genes predicted for the term from their co-expression with genes already linked to it

Genes (50):
- acl-12 (Putative 1-acyl-sn-glycerol-3-phosphate acyltransferase acl-12)
- C18B12.4 (RING-type domain-containing protein)
- clec-52 (C-type lectin domain-containing protein)
- ctl-1 (Catalase-2)
- ctl-2 (Peroxisomal catalase 1)
- cyp-33C7 (CYtochrome P450 family)
- cyp-33E1 (CYtochrome P450 family)
- cyp-34A9 (CYtochrome P450 family)
- cyp-37B1 (Cytochrome P450)
- dao-3 (C-1-tetrahydrofolate synthase, cytoplasmic)
- dcar-1 (G-protein coupled receptors family 1 profile domain-containing protein)
- dhhc-2 (Palmitoyltransferase)
- dve-1 (Homeobox protein dve-1)
- egrh-1 (Early growth response factor homolog 1)
- F13H8.11 (Lipase_GDSL domain-containing protein)
- F43C11.7 (RING-type domain-containing protein)
- ftn-1 (Ferritin)
- gbh-2 (Trimethyllysine dioxygenase, mitochondrial)
- lgmn-1 (legumain)
- lin-18 (Inactive tyrosine-protein kinase RYK)
- nas-5 (Zinc metalloproteinase nas-5)
- nas-7 (Zinc metalloproteinase nas-7)
- nhr-69 (Nuclear hormone receptor family member nhr-69)
- npr-5 (G-protein coupled receptors family 1 profile domain-containing protein)
- pbo-4 (Na(+)/H(+) exchanger protein 7)
- prk-2 (Serine/threonine-protein kinase prk-2)
- prx-13 (Peroxisomal membrane protein PEX13)
- ptr-20 (SSD domain-containing protein)
- ptr-23 (SSD domain-containing protein)
- R09F10.1 (Papain family cysteine protease)
- R11F4.1 (putative glycerol kinase)
- rei-2 (Guanine nucleotide exchange factor rei-2)
- rhi-1 (putative rho GDP-dissociation inhibitor)
- sbp-1 (Processed sterol regulatory element binding protein sbp-1)
- slc-17.8 (Major facilitator superfamily (MFS) profile domain-containing protein)
- smf-3 (NRAMP-like transporter smf-3)
- spp-1 (Saposin B-type domain-containing protein)
- sulp-8 (STAS domain-containing protein)
- swt-1 (Sugar transporter SWEET1)
- ttm-2 (Protein ttm-2)
- ugt-23 (UDP-glucuronosyltransferase)
- Y38F1A.8 (Serpentine Receptor, class T)
- Y51A2D.13 (PLD phosphodiesterase domain-containing protein)
- Y51B9A.9 (Protein kinase domain-containing protein)
- Y59C2A.1 (Peptidase M14 domain-containing protein)
- Y62E10A.13 (Phosphoserine phosphatase)
- Y65B4BR.1 (Lipase_GDSL domain-containing protein)
- Y73B6BL.37 (Lipase_GDSL domain-containing protein)
- zipt-2.1 (Zinc transporter ZIP3)
- ZK550.6 (putative phytanoyl-CoA dioxygenase)
